MYBL1 (MYB proto-oncogene like 1)
Homo sapiens, ChEA3 tissue library, adipose

Content: genes co-expressed with the factor in samples of this tissue

Co-expressed genes (300):
IL7R, CERKL, GPR174, TRAT1, BTLA, ERMN, KLRF1, CD2, BCL11B, KLRC4, CAMK4, TRGC1, SH2D1A, LCK, SAMD3, CD247, MS4A1, TRBJ1-6, KLRB1, THEMIS, CX3CR1, GCSAM, RASGRP1, TRBC1, TRBV20-1,
TRBV19, CD3D, TRBJ1-5, TRBV12-3, TBX21, TRBC2, TRAV13-1, TXK, KLRK1, FCRL3, EOMES, P2RY10, NLRC3, TRAF3IP3, SIRPG, FCRL6, ITGB7, CD5, TRBV5-1, GNLY, SEPTIN6, SLAMF6, TRBV2, SELL, CD48,
PTPRC, IKZF1, PLAC8, TRBJ1-4, PRF1, CTSW, SH2D1B, TRBV18, P2RX5, TRBV29-1, TRAV9-2, ITGAL, CTB-133G6.1, PRKCQ, TRGV10, UBASH3A, LTB, LEF1, TRAV8-2, TRAV23DV6, TRAV13-2, IPCEF1, TRAV29DV5, PDE7A, TRAV19,
TCF7, FYB1, MAP3K7CL, C11orf21, TRAV8-3, TRAV20, RASSF5, NME8, S1PR5, CYTIP, CD3E, TRAC, TRBV7-2, NCR1, TRBJ1-3, RGS18, CLEC2D, TRAV8-6, TAGAP, TRAV26-1, IL2RG, TRAV12-3, FCRL1, TRAV25, TRAV12-2,
CARD11, CCR7, ITK, KLRC2, PATL2, KLRC4-KLRK1, RIPOR2, TRAV17, TRAV21, GFI1, RP11-277P12.6, PIM2, TRBV9, MAL, TRAV4, TRBV6-5, CD40LG, ICOS, HMGB3P32, STAP1, TRBV6-1, BIN2, PRKCB, TRGC2, GZMH,
ZAP70, RASA2, TIGIT, GPA33, TRAV38-1, ITGA4, IL2RB, LAX1, TRBV30, TRAV1-2, USP1, SKAP1, ANKRD55, SLAMF1, GZMK, TRAV6, SELPLG, TRAV12-1, TRAV14DV4, CYLD, TRBJ1-1, TRAV8-1, RAC2, CASP1P2, TRAV36DV7,
TRBV7-9, TRBJ1-2, NCR3, TRBV10-3, RP11-564D11.3, NUP210, CCR12P, CD8A, TRAV16, CCR2, NKG7, GZMB, DIAPH1, TRBV15, EDAR, RAB27A, AIM2, HBB, RP11-327P2.7, TMEM71, TRBV5-4, TRBV14, TRDV2, MSL3, TMPO,
ENKUR, FAM30C, NUP50, IGLV3-12, TCL1A, TRAV2, PAG1, EXOSC9, CLEC17A, JAML, TRDV1, TRAV5, KIF21B, RP3-477M7.5, TRBV7-8, FIGNL1, TRBV11-1, CXCR2P1, DEF6, GPR15, TRBV23-1, NFE2, HSH2D, KIR3DS1, SEMA4D,
TRBV6-2, TRBV3-1, CLEC1B, PYHIN1, DTHD1, ANKRD49, ARHGAP30, PIK3CD, IGHV1OR15-1, RP11-294C11.4, DEK, CD79A, TRAV24, GPSM3, GAPT, SNX20, CYFIP2, TRAV35, SAMD9, HPCAL4, DENND1C, RAB39B, CEP78, DENND2D, ARL4C,
CD8B, ACTR2, TRAV22, GBP5, SINHCAF, TRAV10, SLA2, PRPF40A, RMI1, CABP5, CD19, PLK4, XPO1, CD244, TRAV1-1, LY75, KCNA3, BORA, PASK, TOPBP1, ZWILCH, EML4, GZMA, PARP8, CD300LF,
IFIT1B, BCLAF1, RP13-93L13.1, TMEM123, CXCR4, HAL, GVINP1, RP11-402J7.2, ARHGAP19, CTLA4, FAM169A, CDC42SE2, EVI2B, TRBV6-6, SMC2, FTH1P22, RESF1, CENPK, WIPF1, TPM3, NUDT21, BLM, CASP8, SLC4A10, TNFRSF17,
HDAC1, NEMP1, LBR, SUSD3, RCAN3, PTPN22, TRAV38-2DV8, KRT72, SASS6, LY6G6F, CCR6, XRCC5, GPR171, IGLV3-13, TTC24, SUZ12, TRBV7-3, TRAV3, TMEM156, RECQL, EVI2A, TACC3, HAUS6, FANCI, ZNF107
